GO term: fat cell differentiation
Species: Mus musculus
Database: Gene Ontology annotations
Description: The process in which a relatively unspecialized cell acquires specialized features of an adipocyte, an animal connective tissue cell specialized for the synthesis and storage of fat.
Identifier: GO:0045444
Synonyms: adipocyte cell differentiation; adipocyte differentiation; adipose cell differentiation
Parent terms: is a cell differentiation
Child terms with annotated genes: white fat cell differentiation (25); brown fat cell differentiation (45); beige fat cell differentiation (3)
Aspect: biological process
Evidence codes: IBA biological aspect of ancestor; IDA direct assay; IEA electronic annotation; IEP expression pattern; IGI genetic interaction; IMP mutant phenotype; IPI physical interaction; ISO sequence orthology; ISS sequence or structural similarity; NAS non-traceable author statement

Genes annotated directly (107):
- Trim32 (tripartite motif-containing 32): involved in, IEP PMID:17379567
- Gdf10 (growth differentiation factor 10): involved in, IMP PMID:21712809
- Opa3 (optic atrophy 3): acts upstream of or within, IMP (occurs in tibia; occurs in bone marrow) PMID:27106103
- Egr2 (early growth response 2): involved in, IMP PMID:16054051; IMP PMID:18396140
- Nr4a3 (nuclear receptor subfamily 4, group A, member 3): involved in, IDA PMID:18945812; IEA
- Zbtb7a (zinc finger and BTB domain containing 7a): involved in, ISS; IEA; ISO
- Bcl2l13 (BCL2 like 13): acts upstream of or within, IMP PMID:31266807 | acts upstream of or within positive effect, IMP PMID:31266807
- Zfpm2 (zinc finger protein, multitype 2): involved in, IMP PMID:20705609; IEA; ISO
- Dhrs7b (dehydrogenase/reductase 7B): involved in, IMP PMID:22863804
- Pias1 (protein inhibitor of activated STAT 1): involved in, IDA PMID:24061474
- Cebpd (CCAAT/enhancer binding protein delta): acts upstream of or within, IDA (results in acquisition of features of adipocyte) PMID:17888405; IGI with Wnt3a (results in acquisition of features of adipocyte) PMID:17888405
- Clip3 (CAP-GLY domain containing linker protein 3): involved in, IEP PMID:19139280
- Sdf4 (stromal cell derived factor 4): involved in, IEP PMID:8609160
- Tbl1x (transducin beta like 1 X-linked): acts upstream of or within, IMP PMID:14980219 | involved in, IEA
- Mir29b-2 (microRNA 29b-2): acts upstream of or within, IMP PMID:35430304
- Adgrf5 (adhesion G protein-coupled receptor F5): acts upstream of or within, IMP PMID:22971422
- Rnasel (ribonuclease L (2', 5'-oligoisoadenylate synthetase-dependent)): acts upstream of or within, IGI with Ddit3 PMID:22441668; IMP PMID:22441668
- Bscl2 (BSCL2 lipid droplet biogenesis associated, seipin): acts upstream of or within, IMP (occurs in preadipocyte) PMID:23458123 | involved in, IMP PMID:22269949
- Fcor (Foxo1 corepressor): involved in, IMP PMID:22510882
- Hmga2 (high mobility group AT-hook 2): involved in, ISS; ISO
- C1qtnf3 (C1q and tumor necrosis factor related protein 3): involved in, IEA
- Mkks (McKusick-Kaufman syndrome): involved in, IEP PMID:17379567
- Ep300 (E1A binding protein p300): involved in, IMP PMID:24216764
- Tmem120b (transmembrane protein 120B): involved in, IMP PMID:26024229; IBA
- Gpr180 (G protein-coupled receptor 180): acts upstream of or within, IMP PMID:37111058
- Adig (adipogenin): involved in, IEA
- Psmb8 (proteasome (prosome, macropain) subunit, beta type 8 (large multifunctional peptidase 7)): involved in, IMP PMID:21881205; IEA; ISO
- Gm15222 (predicted gene 15222): acts upstream of or within, IMP PMID:35531098
- Fitm2 (fat storage-inducing transmembrane protein 2): involved in, IDA PMID:18160536
- Enpp1 (ectonucleotide pyrophosphatase/phosphodiesterase 1): involved in, IMP (part of fat pad development) PMID:24770645; IMP PMID:25368121
- Mest (mesoderm specific transcript): involved in, IMP PMID:21375506
- Inhbb (inhibin beta-B): involved in, IEP PMID:19491194
- Id4 (inhibitor of DNA binding 4): acts upstream of or within, IMP (results in acquisition of features of fibroblast) PMID:20460371
- Bbs9 (Bardet-Biedl syndrome 9): involved in, IEP PMID:17379567
- Tmem120a (transmembrane protein 120A): involved in, IMP PMID:26024229; IBA; IEA; ISO
- Gm15290 (predicted gene 15290): acts upstream of or within positive effect, IDA PMID:28943435; IMP PMID:28943435
- Fosl2 (fos-like antigen 2): acts upstream of or within, IMP PMID:24464219
- Senp2 (SUMO/sentrin specific peptidase 2): involved in, IDA PMID:20194620
- Metrnl (meteorin, glial cell differentiation regulator-like): involved in, IDA PMID:24393292
- Eif2ak3 (eukaryotic translation initiation factor 2 alpha kinase 3): acts upstream of or within, IDA (results in acquisition of features of adipocyte) PMID:18852460
- Cebpb (CCAAT/enhancer binding protein beta): acts upstream of or within, IDA PMID:15509789; IDA (results in acquisition of features of adipocyte) PMID:17888405; IGI with Wnt3a (results in acquisition of features of adipocyte) PMID:17888405
- Cby1 (chibby family member 1, beta catenin antagonist): involved in, IMP PMID:17403895
- Cidea (cell death-inducing DNA fragmentation factor, alpha subunit-like effector A): involved in, IDA (occurs in brown adipocyte) PMID:18509062
- Lrrc8c (leucine rich repeat containing 8 family, member C): acts upstream of or within, IDA PMID:15184384; IMP PMID:15184384
- Tfap2b (transcription factor AP-2 beta): involved in, IEP PMID:15940393; IEA
- Arxes1 (adipocyte-related X-chromosome expressed sequence 1): acts upstream of or within, IMP (results in acquisition of features of preadipocyte) PMID:21177646
- Noc3l (NOC3 like DNA replication regulator): acts upstream of or within, IMP PMID:15564382
- Nr4a2 (nuclear receptor subfamily 4, group A, member 2): involved in, IDA PMID:18945812; IEA
- Socs1 (suppressor of cytokine signaling 1): acts upstream of or within, IMP PMID:16127460
- Ffar4 (free fatty acid receptor 4): involved in, IMP PMID:22343897
- Socs7 (suppressor of cytokine signaling 7): acts upstream of or within, IMP PMID:16127460
- Negr1 (neuronal growth regulator 1): acts upstream of or within, IMP PMID:31086253
- Atf2 (activating transcription factor 2): acts upstream of or within, IGI with Creb5 (occurs in white fat; results in acquisition of features of white adipocyte) PMID:19948881
- Med1 (mediator complex subunit 1): acts upstream of or within, IMP (results in acquisition of features of adipocyte) PMID:12037571; ISO
- Fbxo9 (F-box protein 9): acts upstream of or within, IGI with Cebpb PMID:23643813; IMP PMID:23643813
- Osbpl11 (oxysterol binding protein-like 11): involved in, ISO
- Ifrd2 (interferon-related developmental regulator 2): acts upstream of or within, IMP PMID:37603466
- Cebpa (CCAAT/enhancer binding protein alpha): acts upstream of or within, IDA (results in acquisition of features of fibroblast) PMID:12037571; IDA PMID:12502791 | involved in, IDA PMID:11672531; IMP PMID:1935900; ISO; IEA
- Bltp1 (bridge-like lipid transfer protein family member 1): involved in, NAS PMID:16545529
- Angptl8 (angiopoietin-like 8): acts upstream of or within, IMP PMID:22569073 | involved in, IMP PMID:24043787
- Nipbl (NIPBL cohesin loading factor): acts upstream of or within, IMP PMID:19763162
- Gm12610 (predicted gene 12610): acts upstream of or within, IMP PMID:37953645
- Arl6 (ADP-ribosylation factor-like 6): involved in, IEP PMID:17379567
- Fitm1 (fat storage-inducing transmembrane protein 1): involved in, IDA PMID:18160536; IBA
- Klf4 (Kruppel-like transcription factor 4 (gut)): acts upstream of or within, IMP PMID:22306741 | involved in, IMP PMID:18396140
- Steap4 (STEAP family member 4): involved in, IEP PMID:11443137
- Srebf1 (sterol regulatory element binding transcription factor 1): acts upstream of or within, IMP PMID:22331133
- Plcb1 (phospholipase C, beta 1): involved in, IDA PMID:19385066
- Atf5 (activating transcription factor 5): involved in, IMP PMID:24216764; IEA; ISO
- Arxes2 (adipocyte-related X-chromosome expressed sequence 2): acts upstream of or within, IMP (results in acquisition of features of preadipocyte) PMID:21177646
- Osbpl8 (oxysterol binding protein-like 8): involved in, IEA; ISO
- Tbl1xr1 (Tbl1x/y related 1): involved in, IEA
- Tle3 (transducin-like enhancer of split 3): involved in, IEA; ISO
- Smad6 (SMAD family member 6): involved in, ISS; IEA; ISO
- Gpx1 (glutathione peroxidase 1): acts upstream of or within, IMP (results in acquisition of features of myoblast) PMID:16962942
- Prlh (prolactin releasing hormone): acts upstream of or within, IMP PMID:19033670
- Cntn2 (contactin 2): involved in, IMP PMID:22752552
- Arid5b (AT-rich interaction domain 5B): acts upstream of or within, IMP (results in acquisition of features of adipocyte) PMID:17962384
- Gsk3b (glycogen synthase kinase 3 beta): acts upstream of or within, IDA PMID:12502791
- Ffar2 (free fatty acid receptor 2): involved in, IMP PMID:16123168
- Kcnj8 (potassium inwardly-rectifying channel, subfamily J, member 8): acts upstream of or within, IMP PMID:26828268
- Lpin1 (lipin 1): involved in, NAS PMID:11138012
- Ccnd1 (cyclin D1): acts upstream of or within, IDA PMID:12502791
- Gdf6 (growth differentiation factor 6): involved in, IMP PMID:26774823
- Bbs7 (Bardet-Biedl syndrome 7): involved in, IEP PMID:17379567
- Pparg (peroxisome proliferator activated receptor gamma): acts upstream of or within, IDA PMID:10937998; IDA PMID:12037571; IDA PMID:12097321; IDA PMID:12502791; 10 more | involved in, IMP PMID:10549290; IMP PMID:10549291; IMP PMID:10549292; IDA PMID:8001151; 2 more
- Bbs4 (Bardet-Biedl syndrome 4): involved in, IEP PMID:17379567
- Bbs1 (Bardet-Biedl syndrome 1): involved in, IEP PMID:17379567
- Grk5 (G protein-coupled receptor kinase 5): involved in, IMP PMID:22507984
- Mettl8 (methyltransferase 8, methylcytidine): acts upstream of or within, IDA PMID:15992539
- Ttc8 (tetratricopeptide repeat domain 8): involved in, IEP PMID:17379567
- Aloxe3 (arachidonate lipoxygenase 3): involved in, IMP PMID:20530198
- Nr4a1 (nuclear receptor subfamily 4, group A, member 1): involved in, IDA PMID:18945812; IEA
- Sox8 (SRY (sex determining region Y)-box 8): acts upstream of or within, IMP PMID:19286648
- Fam120b (family with sequence similarity 120, member B): acts upstream of or within, IMP PMID:17595322; IPI with Pparg PMID:17595322
- Dysf (dysferlin): acts upstream of or within, IMP PMID:24685690
- Gata2 (GATA binding protein 2): involved in, IEA; ISO
- Bbs2 (Bardet-Biedl syndrome 2): involved in, IEP PMID:17379567
- Creb5 (cAMP responsive element binding protein 5): acts upstream of or within, IGI with Atf2 (occurs in embryo; results in acquisition of features of fibroblast) PMID:19948881
- Cntnap2 (contactin associated protein-like 2): involved in, IMP PMID:22752552
- Runx1t1 (RUNX1 translocation partner 1): acts upstream of or within, IDA PMID:15509789
- Retn (resistin): involved in, IBA; ISO
- Ifrd1 (interferon-related developmental regulator 1): acts upstream of or within, IMP PMID:37603466
- Ap1s2 (adaptor-related protein complex 1, sigma 2 subunit): acts upstream of or within, IMP PMID:24928897
- Tcf7l2 (transcription factor 7 like 2, T cell specific, HMG box): involved in, ISO
- Glis1 (GLIS family zinc finger 1): involved in, IMP PMID:30544251
- Mir29b-1 (microRNA 29b-1): acts upstream of or within, IMP PMID:35430304

Further genes annotated to more specific terms (50):
Adipoq, Adrb1, Adrb2, Adrb3, Aldh6a1, Arl4a, Bcat2, Bnip3, Ctbp1, Ctbp2, Dio2, Ebf2, Ehmt1, Ero1a, Fabp3, Fabp4, Fgf10, Itga6, Lama4, Lamb3, Lncbate1, Lncbate10, Lrg1, Mb, Mrap,
Ncor2, Npr2, Nudt7, Pdgfra, Per2, Pex11a, Plac8, Prdm16, Ptgs2, Rarres2, Retreg1, Rgs2, Sack1a, Scd1, Selenbp1, Sh2b2, Sirt1, Slc2a4, Slc39a13, Snai2, Ucp1, Wfdc21, Ythdc1, Zfp423, Zfp516
